# protein import into peroxisome matrix

Organism: Homo sapiens
Source: miEAA, miRPathDB GO Biological process mature

microRNAs (2):
- hsa-miR-22-3p
- hsa-miR-4318
